Organism: Homo sapiens
Source: Enrichr library Rummagene signatures
Set type: gene sets mined from supplementary tables of open-access papers
Resource: https://rummagene.com/

Labelled down (11):
- AP3M2 (adaptor related protein complex 3 subunit mu 2)
- ATP6V0D1 (ATPase H+ transporting V0 subunit d1)
- DCTN3 (dynactin subunit 3)
- GLRB (glycine receptor beta)
- GNB5 (G protein subunit beta 5)
- IARS1 (isoleucyl-tRNA synthetase 1)
- OAZ2 (ornithine decarboxylase antizyme 2)
- PI4K2A (phosphatidylinositol 4-kinase type 2 alpha)
- PPP2R5C (protein phosphatase 2 regulatory subunit B'gamma)
- PSMB4 (proteasome 20S subunit beta 4)
- SRPRB (SRP receptor subunit beta)

Gene list: PMC7674452-41598 2020 76891 MOESM1 ESM.xlsx-Enrichment Down-Reg genes-Unnamed 32
Study: PMC7674452
